Organism: Homo sapiens
Source: Alliance of Genome Resources disease annotations
Evidence codes: IAGP association of genotype and phenotype

Associated genes (1):
- NEFL (neurofilament light chain): implicated, IAGP

Disease: Charcot-Marie-Tooth disease type 1F
A Charcot-Marie-Tooth disease type 1 that has material basis in mutation in the NEFL gene.
Identifier: DOID:0110149
Synonyms: Charcot-Marie-Tooth disease, demyelinating, type 1F; Charcot-Marie-Tooth neuropathy, type 1F; CMT 1F; CMT1F
Parent terms: is a Charcot-Marie-Tooth disease type 1; is a autosomal dominant disease; is a autosomal recessive disease
